adult locomotory behavior
Gallus gallus, Gene Ontology annotations

Locomotory behavior in a fully developed and mature organism.

Identifier: GO:0008344
Synonyms: adult locomotory behaviour
Parent terms: is a locomotory behavior; is a adult behavior
Aspect: biological process
Evidence codes: IBA biological aspect of ancestor; IEA electronic annotation; ISS sequence or structural similarity

Genes annotated directly (3):
- PARK7 (Parkinsonism associated deglycase): involved in, ISS
- PUM1 (pumilio RNA binding family member 1): involved in, ISS
- BTBD9 (BTB domain containing 9): involved in, IBA; IEA

Genes annotated directly: involved in, IEA (4):
- EN1 (engrailed homeobox 1)
- INPP5F (inositol polyphosphate-5-phosphatase F)
- PAFAH1B1 (platelet activating factor acetylhydrolase 1b regulatory subunit 1)
- SEZ6L (seizure related 6 homolog like)
